# thiamine salvage

Organism: Macaca mulatta
Source: Gene Ontology annotations
Aspect: biological process
Evidence codes: IBA biological aspect of ancestor

A process that generates thiamine (vitamin B1) from derivatives of it without de novo synthesis.

Genes annotated directly (1):
- TPK1 (thiamin pyrophosphokinase 1): involved in, IBA

Identifier: GO:0036172
Parent terms: is a pyrimidine-containing compound salvage; is a thiamine biosynthetic process
